vasopressin receptor activity
Macaca mulatta, Gene Ontology annotations

Combining with vasopressin to initiate a change in cell activity.

Identifier: GO:0005000
Parent terms: is a G protein-coupled peptide receptor activity
Aspect: molecular function
Evidence codes: IBA biological aspect of ancestor; IEA electronic annotation

Genes annotated directly (3):
- INPP5K (inositol polyphosphate-5-phosphatase K): enables, IEA
- NLRP6 (NLR family pyrin domain containing 6): enables, IBA
- NPSR1 (neuropeptide S receptor 1): enables, IEA

Genes annotated directly: enables, IBA; IEA (4):
AVPR1A, AVPR1B, AVPR2, OXTR
